# poor metabolism of thiopurines

Organism: Homo sapiens
Source: DISEASES (Jensen lab), knowledge channel; confidence from 1 to 5

An inherited metabolic disease that is characterized by significantly reduced activity of an enzyme that helps the body process drugs called thiopurines.

Genes annotated directly (1):
- TPMT (thiopurine S-methyltransferase): confidence 5, MedlinePlus

Identifier: DOID:0080172
Synonyms: 6 alpha mercaptopurine sensitivity; thiopurine methyltransferase deficiency; thiopurine S-methyltransferase deficiency; TPMTD; TPMT deficiency
Parent terms: is a autosomal recessive disease; is a drug allergy; is a purine-pyrimidine metabolic disorder; is a inherited metabolic disorder
